Set: uterus development
Species: Homo sapiens
Database: Harmonizome dataset GO Biological Process Annotations 2015
Description: The reproductive developmental process whose specific outcome is the progression of the uterus over time, from its formation to the mature structure. (Gene Ontology, GO_0060065)
Link: http://amigo.geneontology.org/amigo/term/GO:0060065
Set type: biological process

Genes (14):
CDKN1C, ESR1, ESR2, FSHR, GATA3, HOXA10, HOXA11, HOXA9, LHCGR, LHX1, MYOCD, RBP4, SRC, WNT5A
